Organism: Homo sapiens
Source: ChEA3 tissue library, skin
Content: genes co-expressed with the factor in samples of this tissue

Co-expressed genes (300):
ANTXR2, CAPN2, NT5E, DCBLD2, SPRED2, TGFBR2, MAP4K4, MSN, TMEM158, PXN, NRP1, LTBP2, PALM2AKAP2, TPM4, FOXD1, KIRREL1, VIM, NTSR1, ACTR2, MYOF, HTRA1, BCAR3, ITGB1, CAMK2N1, ITGA2,
STEAP3, TMEM200A, CAB39, CAP1, MICAL2, ARHGAP21, SETD7, TEAD1, ADAM9, PPP1R18, HMGA1P1, TWF1, CCND1, FAM120A, PAK2, MMP14, MMP1, ABLIM3, FZD8, LAMA3, JCAD, YWHAQ, GSPT1, AP2B1, ARCN1,
PRDM8, LRRC15, HAS2, PLAU, GPR68, MMP2, YAP1, FAM180A, GREM2, STK17A, SRPX, ARL4C, APLP2, LRP10, RASA1, RAB11FIP5, GBE1, DKK3, BMAL2, PRRX1, PRNP, AC073621.2, CTSB, MAPKAP1, FN1,
PPP3R1, GNAI2, ATP8B1, ACTN1, RSU1P1, ANO6, RFTN1, SLC25A24, ANPEP, PPP2CB, SHC1, AIDA, RAB23, HMGA2, ATP2A2, PKM, ZHX3, IKBIP, OSMR, HOXC8, KCNMA1, PPM1AP1, RGMB, TRAM2, GDNF,
PACS1, GSK3B, NIBAN2, SCRN1, AC007318.5, CNIH3, GNB1, IPO7, TMED7, PTGS2, TBC1D9, CAV1, SNX9, PAM, CLIC4, NBL1, ECE1, PICALM, MXRA7, PEA15, MAP4, CLTC, ERAP2, ACVR1, NTM,
VOPP1, SMCP, PHLDA1, YWHAG, MTPN, PMEPA1, POU2F2, ERGIC1, FAM20C, KLHL5, TOR1B, ISLR, FERMT1, RP11-752P2.2, TGFB1, ETS1, LRRC8C, AC006486.9, MYO1B, UBE2H, KIFBP, CAPRIN1, SLFN5, LUZP1, LRFN3,
RCN1, BPNT2, MVP, CLMP, EHD2, CANT1, LRRC37A16P, RAB31, RBMS2, GORASP2, ACSL4, FRMD6, BCL9L, UAP1, RIPOR1, SMURF2, EHD4, CDC50A, CDYL2, USP14, PLEC, SYNJ2, UBE3C, MCFD2, SSR3,
NETO1, ADGRE5, RTN4, C3orf18, SEC61A1, TOR1AIP1, TUBB6, EIF4G2, RP11-622A1.1, ARHGAP35, MAPKAPK2, MTDH, SEPTIN2, COL6A2, UHMK1, YWHAB, PTPN11, HIF1A, NFIX, MARCHF4, BACE1, PDC, MCL1, TIMP2, API5,
CT62, MYH9, ELF4, LMNA, CDH13, TSLIG3A, ARHGAP29, ATP13A3, TMEM119, LOX, NDST1, RASSF8, COL6A3, HDLBP, SH3GLB1, PARVA, NR3C1, FTH1, HIVEP2, RRS1, FAM91A1, FAR1, CREB3L2, MARCHF5, MAP2K1,
CCNYL1, GALNT5, SMTN, ARHGEF2, CAV2, PITPNC1, RGS3, CDC27, TFPI2, EXT1, RP11-265B8.5, LRRC59, RPS23P8, RP11-456N14.6, BZW1P2, AFAP1, LSM12P1, KCNK2, HEG1, ARHGAP22, PAIP1, PTHLH, SYNCRIP, PSMD2, ADD1,
ANKFY1, ASPH, ANTXR1, PATL1, KPNA3, LRRC32, SEC62, SNAI2, GSC, THBS1, SP9, GPR39, LIMS1, LAMC2, KDELR2, E2F7, CMTM3, SERPINE1, ITGA5, CORO1C, OTUD4, ADAMTSL1, VEGFC, GALNT10, DLST,
BNC1, ARPC2, EXT2, RP11-37J13.1, FAM20B, VASN, SSH1, MGAT4B, DDR2, ZYX, MET, KDM1B, SLC25A43, LAMC1, AMOTL1, AK5, KIAA1549L, LIMA1, AOX1, RIN3, ENG, ATP2B4, FOXD4L1, EVC, RP11-1166P10.1

Transcription factor: ELK3 (ETS transcription factor ELK3)
